Scarring alopecia of scalp
Homo sapiens, DisGeNET, all sources

UMLS: C3806301
Class: Finding

Score 0.1 to 0.3 (13):
COL7A1, COL17A1, GJB2, ITGB4, LAMA3, LAMB3, LAMC2, MMP1, PLEC, CLDN1, MFN2, EBP, MBTPS2
